Organism: Homo sapiens
Source: miRecords validated targets

Validated targets (76):
- ACTR1A (actin related protein 1A): PMID 18362358
- ANAPC16 (anaphase promoting complex subunit 16): PMID 18362358
- ASXL2 (ASXL transcriptional regulator 2): PMID 18362358
- BCL2 (BCL2 apoptosis regulator): PMID 16166262, 17877811, 18449891, 18362358, 19269153
- BMI1 (BMI1 proto-oncogene, polycomb ring finger): PMID 19903841
- CADM1 (cell adhesion molecule 1): PMID 18362358
- CAPRIN1 (cell cycle associated protein 1): PMID 19250063
- CARD8 (caspase recruitment domain family member 8): PMID 18362358
- CCND1 (cyclin D1): PMID 18701644
- CCND3 (cyclin D3): PMID 18701644
- CCNE1 (cyclin E1): PMID 18701644, 19250063, 19944013
- CDC14B (cell division cycle 14B): PMID 18362358
- CDK6 (cyclin dependent kinase 6): PMID 18701644
- CEP63 (centrosomal protein 63): PMID 18362358
- CFL2 (cofilin 2): PMID 18362358
- CPAP (centrosome assembly and centriole elongation protein): PMID 18362358
- CREBL2 (cAMP responsive element binding protein like 2): PMID 18362358
- CRHBP (corticotropin releasing hormone binding protein): PMID 18362358
- CSHL1 (chorionic somatomammotropin hormone like 1): PMID 18362358
- DEMA1 (DPM1 ER membrane anchor 1): PMID 18362358
- DIPK1A (divergent protein kinase domain 1A): PMID 18362358
- ECHDC1 (ethylmalonyl-CoA decarboxylase 1): PMID 18362358
- FGFR1 (fibroblast growth factor receptor 1): PMID 21885851
- GOLGA5 (golgin A5): PMID 18362358
- GOLPH3L (golgi phosphoprotein 3 like): PMID 18362358
- GTF2H1 (general transcription factor IIH subunit 1): PMID 18362358
- H3-3B (H3.3 histone B): PMID 18362358
- HACE1 (HECT domain and ankyrin repeat containing E3 ubiquitin protein ligase 1): PMID 18362358
- HDHD2 (haloacid dehalogenase like hydrolase domain containing 2): PMID 18362358
- HERC6 (HECT and RLD domain containing E3 ubiquitin protein ligase family member 6): PMID 18362358
- HMGA1 (high mobility group AT-hook 1): PMID 19250063
- HPF1 (histone PARylation factor 1): PMID 18362358
- HSDL2 (hydroxysteroid dehydrogenase like 2): PMID 18362358
- HSP90B1 (heat shock protein 90 beta family member 1): PMID 18362358
- HSPA1A (heat shock protein family A (Hsp70) member 1A): PMID 18362358
- JUN (Jun proto-oncogene, AP-1 transcription factor subunit): PMID 18362358
- KDR (kinase insert domain receptor): PMID 21885851
- LDAH (lipid droplet associated hydrolase): PMID 18362358
- LYSET (lysosomal enzyme trafficking factor): PMID 18362358
- MCL1 (MCL1 apoptosis regulator, BCL2 family member): PMID 18362358
- MSH2 (mutS homolog 2): PMID 18362358
- MTNAP1 (mitochondrial nucleoid associated protein 1): PMID 18362358
- NIPAL2 (NIPA like domain containing 2): PMID 18362358
- NT5DC1 (5'-nucleotidase domain containing 1): PMID 18362358
- OMA1 (OMA1 zinc metallopeptidase): PMID 18362358
- OSGEPL1 (O-sialoglycoprotein endopeptidase like 1): PMID 18362358
- PABIR3 (PABIR family member 3): PMID 18362358
- PDCD4 (programmed cell death 4): PMID 18362358
- PDCD6IP (programmed cell death 6 interacting protein): PMID 18362358
- PHKB (phosphorylase kinase regulatory subunit beta): PMID 18362358
- PMS1 (PMS1 homolog 1, mismatch repair system component): PMID 18362358
- PNN (pinin, desmosome associated protein): PMID 18362358
- PRIM1 (DNA primase subunit 1): PMID 18362358
- PRIMPOL (primase and DNA directed polymerase): PMID 18362358
- PWWP2A (PWWP domain containing 2A): PMID 18362358
- RAB21 (RAB21, member RAS oncogene family): PMID 18362358
- RAB9B (RAB9B, member RAS oncogene family): PMID 18362358
- RAD51C (RAD51 paralog C): PMID 18362358
- RECK (reversion inducing cysteine rich protein with kazal motifs): PMID 20154725
- RHOT1 (ras homolog family member T1): PMID 18362358
- RIDA (reactive intermediate imine deaminase A): PMID 18362358
- RNASEL (ribonuclease L): PMID 18362358
- SKAP2 (src kinase associated phosphoprotein 2): PMID 18362358
- SLC35A1 (solute carrier family 35 member A1): PMID 18362358
- SLC35B3 (solute carrier family 35 member B3): PMID 18362358
- TIA1 (TIA1 cytotoxic granule associated RNA binding protein): PMID 18362358
- TPI1 (triosephosphate isomerase 1): PMID 18362358
- TPPP3 (tubulin polymerization promoting protein family member 3): PMID 15131085
- TRMT13 (tRNA methyltransferase 13): PMID 18362358
- UGDH (UDP-glucose 6-dehydrogenase): PMID 18362358
- UGP2 (UDP-glucose pyrophosphorylase 2): PMID 18362358
- VEGFA (vascular endothelial growth factor A): PMID 18320040; PMID 21885851
- VPS45 (vacuolar protein sorting 45 homolog): PMID 18362358
- WIPF1 (WAS/WASL interacting protein family member 1): PMID 18362358
- WT1 (WT1 transcription factor): PMID 18362358
- ZNF559 (zinc finger protein 559): PMID 18362358

microRNA: hsa-miR-16
